PMC3145766-pone.0022856.s007.xlsx-Down-reg-overrep-bp-BINGO-Unnamed 228
Homo sapiens, Enrichr library Rummagene signatures

Study: PMC3145766
Set type: gene sets mined from supplementary tables of open-access papers
Resource: https://rummagene.com/

Labelled down (11):
ANO9, GAL, MT1X, MT2A, PCLAF, PLK4, PNPLA6, SFRP1, SNX8, SRGN, ZW10
